infantile hypercalcemia 1
Xenopus laevis, Alliance of Genome Resources disease annotations

A hypercalcemia that has material basis in homozygous or compound heterozygous mutation in the CYP24A1 gene on chromosome 20q13.

Identifier: DOID:0061136
Synonyms: HCINF1; Idiopathic Hypercalcemia of Infancy
Parent terms: is a autosomal recessive disease; is a inherited metabolic disorder; is a Infantile Hypercalcemia
Evidence codes: IEA electronic annotation

Associated genes (2):
- cyp24a1.L (cytochrome P450 family 24 subfamily A member 1 L homeolog): implicated via orthology, IEA based on CYP24A1 (Hsa)
- cyp24a1.S (cytochrome P450 family 24 subfamily A member 1 S homeolog): implicated via orthology, IEA based on CYP24A1 (Hsa)
